Organism: Homo sapiens
Source: TransmiR v3, ChIP-seq

Level 1: binding at a predicted promoter (437):
hsa-mir-603, hsa-mir-7978, hsa-mir-4698, hsa-mir-497, hsa-mir-6724-3, hsa-mir-27b, hsa-mir-711, hsa-mir-466, hsa-mir-661, hsa-mir-2861, hsa-mir-124-3, hsa-mir-301b, hsa-mir-7159, hsa-mir-3646, hsa-mir-6843, hsa-mir-4699, hsa-mir-10395, hsa-mir-6089-1, hsa-mir-181b-2, hsa-mir-3133, hsa-mir-7844, hsa-mir-7160, hsa-mir-125b-1, hsa-mir-6501, hsa-mir-3159,
hsa-mir-548bb, hsa-mir-4506, hsa-mir-4665, hsa-mir-4437, hsa-mir-4276, hsa-mir-6769b, hsa-mir-101-1, hsa-mir-7-3, hsa-mir-335, hsa-mir-4539, hsa-mir-23b, hsa-mir-221, hsa-mir-8079, hsa-mir-642b, hsa-mir-10392, hsa-mir-665, hsa-mir-656, hsa-mir-33b, hsa-mir-3180-1, hsa-mir-3200, hsa-mir-6880, hsa-mir-106b, hsa-mir-548ak, hsa-mir-1256, hsa-mir-10522,
hsa-mir-3609, hsa-mir-3921, hsa-mir-2355, hsa-mir-3934, hsa-mir-133a-1, hsa-mir-4772, hsa-mir-10397, hsa-mir-3193, hsa-mir-7114, hsa-mir-3916, hsa-mir-4688, hsa-mir-1293, hsa-mir-4287, hsa-mir-3681, hsa-mir-4732, hsa-mir-4486, hsa-mir-3202-2, hsa-mir-11401, hsa-mir-100, hsa-mir-563, hsa-mir-582, hsa-mir-3202-1, hsa-mir-3186, hsa-mir-601, hsa-mir-4673,
hsa-mir-5683, hsa-mir-3160-2, hsa-mir-6813, hsa-mir-3610, hsa-mir-4252, hsa-mir-4257, hsa-mir-568, hsa-mir-6796, hsa-mir-3145, hsa-mir-4736, hsa-mir-7150, hsa-mir-212, hsa-mir-4725, hsa-mir-660, hsa-mir-103b-2, hsa-mir-4747, hsa-mir-1229, hsa-mir-25, hsa-mir-6814, hsa-mir-4794, hsa-mir-4797, hsa-mir-1302-9, hsa-mir-3648-2, hsa-mir-7-2, hsa-mir-3960,
hsa-mir-3125, hsa-mir-1-2, hsa-mir-148a, hsa-mir-7846, hsa-mir-663a, hsa-mir-4659a, hsa-mir-6838, hsa-mir-1976, hsa-mir-4659b, hsa-mir-3180-3, hsa-mir-182, hsa-mir-12115, hsa-mir-5684, hsa-mir-3714, hsa-mir-10401, hsa-mir-4256, hsa-mir-124-1, hsa-mir-1234, hsa-mir-451a, hsa-mir-7977, hsa-mir-4524a, hsa-mir-1279, hsa-mir-4672, hsa-mir-5693, hsa-mir-664b,
hsa-mir-4767, hsa-mir-548a-2, hsa-mir-6773, hsa-mir-12136, hsa-mir-3183, hsa-mir-6883, hsa-mir-3668, hsa-mir-4763, hsa-mir-6823, hsa-mir-1265, hsa-mir-548o, hsa-mir-10525, hsa-mir-6081, hsa-mir-3679, hsa-mir-8076, hsa-mir-759, hsa-mir-4513, hsa-mir-4436b-2, hsa-mir-4303, hsa-mir-5787, hsa-mir-1228, hsa-mir-12122, hsa-mir-128-1, hsa-mir-3674, hsa-mir-6529,
hsa-mir-197, hsa-mir-6889, hsa-mir-132, hsa-mir-8069-1, hsa-mir-412, hsa-mir-4280, hsa-mir-4773-2, hsa-mir-6763, hsa-mir-548k, hsa-mir-6829, hsa-let-7b, hsa-mir-6809, hsa-mir-185, hsa-mir-130b, hsa-mir-4420, hsa-mir-6721, hsa-mir-4421, hsa-mir-4471, hsa-mir-30a, hsa-mir-4674, hsa-mir-8089, hsa-mir-3198-2, hsa-mir-5571, hsa-mir-3660, hsa-mir-4753,
hsa-mir-7112, hsa-mir-4508, hsa-mir-5087, hsa-mir-151a, hsa-mir-6077, hsa-mir-4793, hsa-mir-505, hsa-mir-4514, hsa-mir-1972-2, hsa-mir-2467, hsa-mir-7107, hsa-mir-4265, hsa-mir-4537, hsa-mir-635, hsa-mir-548t, hsa-mir-4716, hsa-mir-4645, hsa-mir-10396b, hsa-mir-5700, hsa-mir-3199-1, hsa-mir-6730, hsa-mir-5696, hsa-mir-3622b, hsa-mir-362, hsa-mir-632,
hsa-mir-138-2, hsa-mir-3180-2, hsa-mir-4668, hsa-mir-222, hsa-mir-3188, hsa-mir-7850, hsa-mir-4463, hsa-mir-12128, hsa-mir-12119, hsa-mir-6784, hsa-mir-3618, hsa-mir-410, hsa-mir-409, hsa-mir-4687, hsa-let-7f-2, hsa-mir-369, hsa-mir-10393, hsa-mir-7852, hsa-mir-8069-2, hsa-mir-4709, hsa-mir-3927, hsa-mir-7151, hsa-mir-4477b, hsa-mir-4277, hsa-mir-3184,
hsa-mir-3143, hsa-mir-887, hsa-mir-4796, hsa-mir-219a-1, hsa-mir-4439, hsa-mir-6777, hsa-mir-1306, hsa-mir-502, hsa-mir-211, hsa-mir-12131, hsa-mir-6863, hsa-mir-548aa-2, hsa-mir-659, hsa-mir-5093, hsa-mir-6756, hsa-mir-7854, hsa-mir-3688-2, hsa-mir-3151, hsa-mir-500a, hsa-mir-1972-1, hsa-mir-10396a, hsa-mir-500b, hsa-mir-361, hsa-mir-93, hsa-mir-195,
hsa-mir-578, hsa-mir-4678, hsa-mir-8062, hsa-mir-3945, hsa-mir-7849, hsa-mir-3605, hsa-let-7a-3, hsa-mir-10400, hsa-mir-607, hsa-mir-4451, hsa-mir-548z, hsa-mir-1268b, hsa-mir-4729, hsa-mir-4425, hsa-mir-4496, hsa-mir-12117, hsa-mir-4751, hsa-mir-5580, hsa-mir-1301, hsa-mir-1244-1, hsa-mir-4759, hsa-mir-4443, hsa-mir-508, hsa-mir-8065, hsa-mir-557,
hsa-mir-4522, hsa-mir-6090, hsa-mir-3154, hsa-mir-32, hsa-mir-1843, hsa-mir-7973-2, hsa-mir-4669, hsa-mir-6080, hsa-mir-3171, hsa-mir-4734, hsa-mir-3650, hsa-mir-129-2, hsa-mir-320e, hsa-mir-3648-1, hsa-mir-1302-10, hsa-mir-4710, hsa-mir-541, hsa-mir-10526, hsa-mir-3194, hsa-mir-200c, hsa-mir-24-1, hsa-mir-4284, hsa-mir-6772, hsa-mir-5188, hsa-mir-9898,
hsa-mir-4714, hsa-mir-7845, hsa-mir-6871, hsa-mir-1179, hsa-mir-604, hsa-mir-6774, hsa-mir-5699, hsa-mir-550b-1, hsa-mir-7706, hsa-mir-1302-3, hsa-mir-7152, hsa-mir-874, hsa-mir-3937, hsa-mir-6859-2, hsa-mir-1913, hsa-mir-6504, hsa-mir-619, hsa-mir-6875, hsa-let-7a-2, hsa-mir-298, hsa-mir-4802, hsa-mir-532, hsa-mir-181a-2, hsa-mir-6513, hsa-mir-3913-1,
hsa-mir-4728, hsa-mir-3119-2, hsa-mir-1271, hsa-mir-3124, hsa-mir-8075, hsa-mir-365b, hsa-mir-3675, hsa-mir-4441, hsa-mir-3678, hsa-mir-129-1, hsa-mir-1184-2, hsa-mir-6505, hsa-mir-6500, hsa-mir-1260b, hsa-mir-1302-2, hsa-mir-6782, hsa-mir-6129, hsa-mir-199b, hsa-mir-1224, hsa-mir-4278, hsa-mir-3908, hsa-mir-4538, hsa-mir-6724-1, hsa-mir-6124, hsa-mir-3661,
hsa-mir-5004, hsa-mir-4474, hsa-mir-337, hsa-mir-2682, hsa-mir-6510, hsa-mir-4487, hsa-mir-3190, hsa-mir-4757, hsa-mir-3684, hsa-mir-4726, hsa-mir-4289, hsa-mir-4640, hsa-mir-181d, hsa-mir-181c, hsa-mir-6126, hsa-mir-670, hsa-mir-377, hsa-mir-3975, hsa-mir-6738, hsa-mir-4679-1, hsa-mir-548q, hsa-mir-98, hsa-mir-8083, hsa-mir-5010, hsa-mir-1183,
hsa-mir-6887, hsa-mir-548s, hsa-mir-3619, hsa-mir-4707, hsa-mir-188, hsa-mir-144, hsa-mir-5584, hsa-mir-6073, hsa-mir-3940, hsa-mir-548h-2, hsa-mir-938, hsa-mir-4679-2, hsa-mir-483, hsa-mir-3671, hsa-mir-296, hsa-mir-4507, hsa-mir-4489, hsa-mir-2392, hsa-mir-4322, hsa-mir-570, hsa-mir-6131, hsa-mir-6821, hsa-mir-6764, hsa-mir-4440, hsa-mir-4636,
hsa-mir-137, hsa-mir-6770-2, hsa-mir-3913-2, hsa-mir-596, hsa-mir-22, hsa-mir-4473, hsa-mir-199a-1, hsa-mir-12127, hsa-mir-4712, hsa-mir-6132, hsa-mir-3649, hsa-mir-4427, hsa-mir-26b, hsa-mir-4263, hsa-mir-760, hsa-mir-3907, hsa-mir-561, hsa-mir-4497, hsa-mir-4505, hsa-mir-5088, hsa-mir-501, hsa-mir-4484, hsa-mir-3919, hsa-mir-3156-1, hsa-mir-6731,
hsa-mir-11400, hsa-mir-8055, hsa-mir-4282, hsa-mir-3132, hsa-mir-6511a-2, hsa-mir-4746, hsa-mir-141, hsa-mir-3197, hsa-mir-564, hsa-mir-4784, hsa-mir-5194, hsa-mir-548at

Level 2: binding at a promoter supported by high-throughput data (431):
hsa-mir-548p, hsa-mir-375, hsa-mir-5581, hsa-mir-548j, hsa-mir-6511a-1, hsa-mir-18a, hsa-mir-6874, hsa-mir-7974, hsa-mir-922, hsa-mir-4517, hsa-mir-1248, hsa-mir-3944, hsa-mir-3607, hsa-mir-4782, hsa-mir-6864, hsa-mir-4685, hsa-mir-6770-1, hsa-let-7f-1, hsa-mir-8085, hsa-mir-6743, hsa-mir-4534, hsa-mir-3136, hsa-mir-8066, hsa-mir-744, hsa-mir-3165,
hsa-mir-4448, hsa-mir-1303, hsa-mir-6866, hsa-mir-6762, hsa-mir-6852, hsa-mir-101-2, hsa-mir-486-1, hsa-mir-5047, hsa-mir-4470, hsa-mir-4435-1, hsa-mir-4306, hsa-mir-6752, hsa-mir-4706, hsa-mir-4695, hsa-mir-6822, hsa-mir-1180, hsa-mir-6804, hsa-mir-652, hsa-mir-548v, hsa-mir-1909, hsa-mir-3137, hsa-mir-558, hsa-mir-6770-3, hsa-mir-3926-1, hsa-mir-6516,
hsa-mir-7109, hsa-mir-7-1, hsa-mir-126, hsa-mir-4638, hsa-mir-6740, hsa-mir-3162, hsa-mir-4727, hsa-mir-6820, hsa-mir-1291, hsa-mir-194-1, hsa-mir-30d, hsa-mir-3130-2, hsa-mir-4526, hsa-mir-6780b, hsa-mir-544b, hsa-mir-943, hsa-mir-3652, hsa-mir-4435-2, hsa-mir-6747, hsa-mir-550a-1, hsa-mir-4438, hsa-mir-148b, hsa-mir-6759, hsa-mir-589, hsa-mir-30c-1,
hsa-mir-6769a, hsa-mir-7161, hsa-mir-4485, hsa-mir-4666a, hsa-mir-20a, hsa-mir-4503, hsa-let-7d, hsa-mir-6755, hsa-mir-6753, hsa-mir-1287, hsa-mir-7847, hsa-mir-146a, hsa-mir-641, hsa-mir-4632, hsa-mir-4748, hsa-mir-6881, hsa-mir-1539, hsa-let-7a-1, hsa-mir-4800, hsa-mir-3163, hsa-mir-616, hsa-mir-4745, hsa-mir-3686, hsa-mir-579, hsa-mir-584,
hsa-mir-3152, hsa-mir-5190, hsa-mir-6786, hsa-mir-6850, hsa-mir-1290, hsa-mir-940, hsa-mir-4258, hsa-mir-142, hsa-mir-92b, hsa-mir-7106, hsa-mir-1307, hsa-mir-4296, hsa-mir-6748, hsa-mir-3115, hsa-mir-6515, hsa-mir-499a, hsa-mir-6862-2, hsa-mir-1285-1, hsa-mir-6833, hsa-mir-6732, hsa-mir-5690, hsa-mir-6840, hsa-mir-5702, hsa-mir-3128, hsa-mir-92a-1,
hsa-mir-933, hsa-mir-6831, hsa-mir-4774, hsa-mir-6735, hsa-mir-6502, hsa-mir-4467, hsa-mir-7110, hsa-mir-3677, hsa-mir-6766, hsa-mir-3655, hsa-mir-6882, hsa-let-7g, hsa-mir-648, hsa-mir-4785, hsa-mir-6739, hsa-mir-8057, hsa-mir-3138, hsa-mir-103a-2, hsa-mir-4304, hsa-mir-4644, hsa-mir-6892, hsa-mir-6789, hsa-mir-937, hsa-mir-636, hsa-mir-6851,
hsa-mir-550a-2, hsa-mir-4691, hsa-mir-378e, hsa-mir-3613, hsa-mir-5192, hsa-mir-4781, hsa-mir-4651, hsa-mir-5094, hsa-mir-7848, hsa-mir-215, hsa-mir-7855, hsa-mir-4523, hsa-mir-125b-2, hsa-mir-3615, hsa-mir-4744, hsa-mir-3680-1, hsa-mir-612, hsa-mir-658, hsa-mir-875, hsa-mir-6893, hsa-mir-30b, hsa-mir-4315-1, hsa-mir-3936, hsa-mir-1278, hsa-mir-2909,
hsa-mir-609, hsa-mir-6854, hsa-mir-4723, hsa-mir-423, hsa-mir-6776, hsa-mir-4639, hsa-mir-647, hsa-mir-1302-11, hsa-mir-591, hsa-mir-628, hsa-mir-1304, hsa-mir-1178, hsa-mir-7113, hsa-mir-4721, hsa-mir-6803, hsa-mir-571, hsa-mir-548aw, hsa-mir-3146, hsa-mir-3680-2, hsa-mir-1200, hsa-mir-4646, hsa-mir-186, hsa-mir-1184-1, hsa-mir-4445, hsa-mir-6779,
hsa-mir-4635, hsa-mir-4457, hsa-mir-621, hsa-mir-6741, hsa-mir-6797, hsa-mir-3939, hsa-mir-1273h, hsa-mir-4515, hsa-mir-639, hsa-mir-19b-1, hsa-mir-21, hsa-mir-3651, hsa-mir-581, hsa-mir-6133, hsa-mir-4681, hsa-mir-4761, hsa-mir-6837, hsa-mir-223, hsa-mir-191, hsa-mir-3179-1, hsa-mir-3909, hsa-mir-3157, hsa-mir-6508, hsa-mir-548al, hsa-mir-4518,
hsa-mir-762, hsa-mir-5585, hsa-mir-3177, hsa-mir-4738, hsa-mir-3173, hsa-mir-6806, hsa-mir-6079, hsa-mir-6859-3, hsa-mir-4633, hsa-mir-3620, hsa-mir-6802, hsa-mir-640, hsa-mir-6514, hsa-mir-6862-1, hsa-let-7c, hsa-mir-2116, hsa-mir-1537, hsa-mir-6849, hsa-mir-6844, hsa-mir-30e, hsa-mir-1284, hsa-mir-1227, hsa-mir-6728, hsa-mir-6878, hsa-mir-6791,
hsa-mir-4499, hsa-mir-6861, hsa-mir-5090, hsa-mir-3117, hsa-mir-17, hsa-mir-548o-2, hsa-mir-3179-4, hsa-mir-425, hsa-mir-4663, hsa-mir-6807, hsa-mir-4786, hsa-mir-6805, hsa-mir-4469, hsa-mir-6870, hsa-mir-378a, hsa-mir-326, hsa-mir-6847, hsa-mir-6834, hsa-mir-5587, hsa-mir-4326, hsa-mir-6865, hsa-mir-877, hsa-mir-6869, hsa-mir-5001, hsa-mir-107,
hsa-mir-548ac, hsa-mir-586, hsa-mir-638, hsa-mir-3189, hsa-mir-3662, hsa-mir-3121, hsa-mir-6816, hsa-mir-320b-2, hsa-mir-33a, hsa-mir-4690, hsa-mir-320a, hsa-mir-3140, hsa-mir-1255b-2, hsa-mir-3611, hsa-mir-6817, hsa-mir-3614, hsa-mir-6125, hsa-mir-6512, hsa-mir-6801, hsa-mir-3667, hsa-mir-761, hsa-mir-1281, hsa-mir-599, hsa-mir-15a, hsa-mir-6832,
hsa-mir-576, hsa-mir-4647, hsa-mir-340, hsa-mir-3654, hsa-mir-590, hsa-mir-4459, hsa-mir-625, hsa-mir-8077, hsa-mir-6859-1, hsa-mir-205, hsa-mir-7111, hsa-mir-6894, hsa-mir-4700, hsa-mir-6810, hsa-mir-3150a, hsa-mir-5706, hsa-mir-1238, hsa-mir-3199-2, hsa-mir-3691, hsa-mir-4779, hsa-mir-4315-2, hsa-mir-6836, hsa-mir-624, hsa-mir-484, hsa-mir-1273c,
hsa-mir-6793, hsa-mir-4482, hsa-mir-19a, hsa-mir-550a-3, hsa-mir-99a, hsa-let-7i, hsa-mir-4804, hsa-mir-6855, hsa-mir-3064, hsa-mir-611, hsa-mir-6070, hsa-mir-3142, hsa-mir-4285, hsa-mir-4680, hsa-mir-3155a, hsa-mir-6835, hsa-mir-6775, hsa-mir-4676, hsa-mir-593, hsa-mir-5695, hsa-mir-1288, hsa-mir-1266, hsa-mir-7976, hsa-mir-6757, hsa-mir-769,
hsa-mir-1908, hsa-mir-6825, hsa-mir-4655, hsa-mir-1302-5, hsa-mir-3134, hsa-mir-548ar, hsa-mir-378d-2, hsa-mir-6812, hsa-mir-1236, hsa-mir-4422, hsa-mir-623, hsa-mir-5089, hsa-mir-6749, hsa-mir-4519, hsa-mir-4512, hsa-mir-6819, hsa-mir-6848, hsa-mir-548a-3, hsa-mir-1226, hsa-mir-1255a, hsa-mir-551a, hsa-mir-6729, hsa-mir-4771-2, hsa-mir-5000, hsa-mir-4658,
hsa-mir-4657, hsa-mir-4449, hsa-mir-3164, hsa-mir-6895, hsa-mir-7705, hsa-mir-4741, hsa-mir-3176, hsa-mir-4648, hsa-mir-6506, hsa-mir-6818, hsa-mir-6750, hsa-mir-4498, hsa-mir-6734, hsa-mir-1825, hsa-mir-4642, hsa-mir-6771, hsa-mir-2278, hsa-mir-1322, hsa-mir-6727, hsa-mir-3658, hsa-mir-3978, hsa-mir-6873, hsa-mir-1296, hsa-mir-6876, hsa-mir-6886,
hsa-mir-1292, hsa-mir-345, hsa-mir-4755, hsa-mir-6754, hsa-mir-342, hsa-mir-630, hsa-mir-4769, hsa-mir-3692, hsa-mir-555, hsa-mir-3153, hsa-mir-4511, hsa-mir-6751, hsa-mir-5009, hsa-mir-4750, hsa-mir-4999, hsa-mir-3912, hsa-mir-4749, hsa-mir-1914, hsa-mir-4432, hsa-mir-4677, hsa-mir-1254-1, hsa-mir-4453, hsa-mir-6879, hsa-mir-16-1, hsa-mir-6853,
hsa-mir-671, hsa-mir-5698, hsa-mir-3917, hsa-mir-3122, hsa-mir-939, hsa-mir-491

Transcription factor: TAL1 (TAL bHLH transcription factor 1, erythroid differentiation factor)
